# PMC3470785-NIHMS377161-supplement-12.pdf-290-MINK1 MINK1

Organism: Homo sapiens
Source: Enrichr library Rummagene kinases
Set type: gene sets mined from supplementary tables of open-access papers
Resource: https://rummagene.com/

Genes (32):
CADM4, DTNB, CLN5, SLC49A3, RCHY1, NPRL3, MAPRE3, TRIP6, TMEM97, AKR7A2, MTMR4, AKR7A3, COX11, KLF12, PDLIM7, AKR7L, ACAA1, HNRNPA1L2, HNRNPA1, NDRG2, CYLD, HNRNPA1L3, KAT5, ATP10A, EFCAB11,
FABP3, CDK13, COPS8, ITGA8, DKK3, POLR2C, TRIM2

Study: PMC3470785
